Organism: Homo sapiens
Source: Harmonizome dataset GO Biological Process Annotations 2015
Set type: biological process

Genes (2874):
FBXO11, KLHL41, DUSP16, PSME3, MARCHF8, RAB27A, TEC, OTUD4, UBASH3B, USP3, MPDU1, RPN2, CSNK2A2, MAP6D1, TOPORS, MTMR8, UHRF2, MMD2, STRADB, RPS27, ALKBH4, RNF41, AGTPBP1, DDB1, PTPN20,
ELK4, ATP6V0D1, SBF1, PDGFB, EXOC7, TPP1, ASPHD2, B3GNT6, MRPS18A, ERCC3, PIK3R1, RNF111, MARCHF7, RFT1, GALNTL6, EIF5, ST13, ATG10, PSMA8, CSTA, COPS7B, NOTCH1, MSRB3, KLHL7, RPS6KA4,
MDM2, PFDN4, GSPT1, WDR45B, DPH5, DNAJA1, PRKCZ, ADAMTSL4, ATF2, QPCT, RNF121, RPS3, BRPF1, PSMC4, DYRK1A, TRIM33, TGM4, MYLK3, HDGF, CDK9, ALG3, PIK3CA, HSP90AA1, SELENOF, PIGL,
SYK, CCNE1, CUL1, CHORDC1, TRIM68, GALNT6, RELN, APOA1, SEC23A, ZDHHC14, POMT2, ANAPC13, MARCHF1, MRPS22, LEP, GTF3C4, PSMC3, KSR1, EIF4A1, DTX3L, DLL1, ACVR1B, FZR1, MAP3K13, MRPS10,
MSRB2, CHML, TGM3, DSCC1, SPEG, BMX, DSP, EPO, TRAF7, EP400, DCLK1, PPM1M, TRIM24, KMT5A, FBXO32, SRP68, USP8, TRAF3, TNKS2, GCNT2, TTL, SASH1, CAMK2A, EDEM3, WDR82,
EZH1, TCF3, EPHB3, EDEM1, EIF3B, ALG1L1P, ST8SIA5, DCAF8, MTMR14, MAP2K1, FYN, PPIA, WDR45, RIC3, TRIM31, NEDD8, CRYAB, PKD1, LDB1, GRK5, BAG3, ERCC2, TRIM37, MCFD2, CILK1,
HERC1, CUL7, RAB3B, ING3, ROCK2, MRPS11, PRKAG3, PDK2, DUSP18, GALNT8, MTIF3, UBD, NHLRC1, SRCAP, PHEX, PSMB6, MMD, PTPN13, STKLD1, POMT1, EIF2S1, TRAF6, STK36, CTSZ, PPIL4,
MAP3K8, SPOPL, DNER, PRKRA, MAPK9, DZIP3, POR, LNX1, TOMM70, MARK3, PELI2, CTDNEP1, MASTL, UBE2G1, EIF2B2, TRIM69, SIAH1, RARS2, DDR2, MAP3K6, DAPP1, MRPS31, NOS2, PSMD3, RPS27L,
RPL15, RPLP0, MAST2, B4GALT3, HEMK2, USP31, CCDC126, ANAPC5, APH1A, CDC37L1, NCK1, PRDM14, MAP2K6, CTDSP1, RNF144A, STK32C, NPC1, PARP4, BAZ2A, ARFGAP1, HERC5, RBBP5, GTF2H3, FUT2, RAB40AL,
UHMK1, ATF4, PARP1, HUS1, DUSP26, BBS10, JAK3, UBR1, PJA1, UBE3D, RPL21, RIOX1, LORICRIN, EDEM2, MAP4K4, PHKG2, LHB, METTL21C, MTMR6, PIK3CD, GFPT1, USP32, HSPD1, PSME4, EXTL1,
ZDHHC8, RNF20, RPL22L1, TADA1, STOML2, BIRC7, CWC27, PADI4, PSMA4, PRMT5, LMAN2L, DUSP5, STRADA, SPCS1, PIGN, TRIOBP, USP2, URM1, IGFBP5, PDK1, ZC3HC1, UCHL5, HSP90AB1, GRPEL2, ST6GAL1,
PPM1K, POMGNT2, ST6GALNAC4, SMARCA4, PLA2G7, PTP4A2, GPX1, RAB40B, INSRR, CUL5, DTX3, FKBP3, STT3A, CTR9, POMC, RPS9, ZER1, MRPS21, HERC2, TNIK, HERC4, MRPL40, OTUB2, WIPI2, PSEN1,
USP17L22, BLMH, GAK, HERPUD1, TRPM6, DNAJB6, PLK1, CDK1, FASTKD3, RNF144B, FBXO10, PJA2, UBE3C, TXNDC11, HMBS, PBK, KLHL17, MOK, LOX, ALG8, SOCS7, STK17B, ACADVL, MAP2K2, METTL18,
UBE2S, TUBB2A, SOCS3, TEK, FBXL12, PPIL6, ACTL6A, KDM5D, TIMM8B, FKBP5, AFG3L2, MRPL36, PSMD10, HSPE1, UBE2B, KMT5C, RAB3D, KLHL22, B3GLCT, PPIAL4D, PSMB10, PGP, DSTYK, CTSG, ZAP70,
MRPS23, B3GALT2, ATAT1, MKNK2, RAG1, FRK, TRIM2, ALG11, MRPL20, ATF3, PPM1A, B3GALT4, UBE2L3, EGF, USP15, KAT5, MAP3K10, PPM1L, EIF3C, F13A1, RPS6KC1, SSR1, MRPS15, USP49, CDK16,
MUC4, ROR1, AMBP, P2RX7, WNK4, MAP3K14, EIF5B, APH1B, IGFBP4, KDM5C, MTM1, MRPL22, PAM16, MID2, KIF5B, DNAJC1, SHPRH, STK25, PPT1, GALNT13, ZDHHC20, MRPL47, ULK4, PAK3, PIGU,
POLE4, RPS6KL1, DHDDS, RPRD1B, MRPS30, SIN3B, PMM2, SCYL3, RPS29, TOMM5, CHRM1, RCHY1, MYOD1, TTLL10, EYA3, CDC37, HECW2, SENP8, FBXO24, ABO, TRIM41, IL24, IRAK4, ATG4B, RPS4Y1,
ST3GAL3, ST8SIA3, KLHL10, FBXO40, SETDB2, GNMT, HUNK, CCT6A, SETD6, ZDHHC21, ADAMTS13, ADAMTS5, TRIM58, SLC25A6, REST, GMFG, GXYLT1, USP24, FBXO2, DGUOK, MRPL34, USP20, MRPL21, USP35, RABGEF1,
RNF31, PRDM6, PDZD4, RNF139, PRKCA, PSMA1, TXN2, TPST1, ZDHHC23, AKT3, TET1, MELK, GALNT3, OXSR1, GHR, RPL10, HMGA2, FKBP1B, RUVBL1, HSPA14, ASB2, PPWD1, CCL5, BRCA2, STYXL2,
ARIH1, PPIB, ARSK, IGHMBP2, TAOK3, OSTC, HSPBP1, CPA3, DNAJA3, EVPL, KLK3, RNF167, MALT1, RPS18, GSK3B, MKRN1, ALPK2, CSNK2A3, EIF2AK4, PRKN, KLHL25, MAP3K1, RNF25, ASB18, OTUD5,
LIMK2, RRH, PSMC5, KMT2D, RNF126, ZBTB17, PSME2, CDCA3, PGAP2, PDZRN4, BTK, ZDHHC15, PTRH1, RNF4, FBXO21, PPP4R2, BTG2, WNK1, GADD45GIP1, LMTK3, CAMKK2, HOPX, PER1, NSMCE1, DUSP11,
IMMP1L, PPP6C, PRLR, MARK4, USP51, PARK7, SLK, ZDHHC17, CSK, P3H1, OS9, TRABD2A, CHUK, SUMO3, NEURL2, SKIC8, ACVR1C, IFIH1, KMT2A, SGK2, RC3H1, SUDS3, HSPA9, RNF10, NEK6,
PTPDC1, LATS1, CREBBP, CDK10, RNF7, RPL23A, PRDM7, KCTD11, FBXO30, PPM1D, MGAT4C, CHST5, HASPIN, HAT1, BRSK1, TTN, NEUROD2, OMA1, TTLL12, FTSJ1, PHF2, UBE2D1, UNC45A, WSB1, TRIM22,
RPS24, PIGK, IL12RB2, CRPPA, PRDX4, RPS5, GNPNAT1, SOCS4, ATG12, FBXL22, HLTF, GALNT9, ASB16, RPS21, PHKG1, ST3GAL1, CHRM3, EYA2, ASMT, CAMK1, RPS6KA3, TTC9B, CALR, PIK3C3, SMYD1,
EIF3F, STK39, PSMB8, PLOD3, ERO1B, HECTD3, SIAH2, TRRAP, UBA3, PSMD7, CWH43, SUMO2, STAMBP, TAOK2, P4HB, MUC15, SETD1A, FUT5, RNF11, MRPL3, TXNDC5, SMG1, USP18, TGFBR2, FBXL21P,
PTPN2, FBXO43, SOX9, UBE2Q1, PDIK1L, DNAJB8, USP17L19, RNF170, DENND3, TBCD, TXNDC8, LTBP4, UBE2D4, MLKL, EXT2, TRAM1, RIMKLB, BMPR1A, WNT4, EEF1A1, DOLPP1, DPY30, PDIA6, PSMD4, STK3,
ANPEP, GTF2H4, PPP2R1A, PPM1F, TSSK4, FBXO6, PIN1, SKP1, TNIP1, MUC1, UBE2T, HCFC1, AGBL5, STUB1, VKORC1L1, TBCK, DNAJB1, PTPRM, SGK1, LMO7, DUSP7, NTRK1, B4GALNT1, ITCH, TIMM17A,
ACVRL1, UFM1, SUZ12, BARD1, MRPL15, DERL3, RICTOR, TPST2, PTPRF, NRBP1, EEF2, PHC1, KEAP1, DPH1, MIPEP, RNF6, CCT7, COPS6, PTK7, BHMT, RPS27A, CHEK2, PIGA, POMGNT1, CLU,
PSMD14, CFL1, COPRS, PAF1, CLPX, P3H2, TNK2, DPY19L2, TBCC, TRIM39, DCAF17, NAIP, TIE1, UBE2E2, SETDB1, FANCF, PPP3CA, DUSP8, UBE2M, ZRANB1, NAA60, SIK3, ALG13, MRPL35, RNF138,
CMAS, SLC30A5, BRPF3, MRPL54, GUF1, SEC61B, PSKH2, SIL1, LIPT1, JOSD2, EIF2S3, MRPL4, AXIN1, MYLK, ZNF335, PIGO, FUT8, CIT, KAT6B, EIF2A, MUC7, TSFM, RPL14, GCNT3, TRIM3,
MUC16, ASNS, PTPRZ1, WARS1, ASB17, PPP3CB, EIF4G1, BIRC6, MAK, WDTC1, TP53RK, SGF29, NAT8B, DNAJC3, SMURF2, MYCBP2, RC3H2, EEF1B2, SOCS6, PTPN14, TUBB6, FLT1, SH3RF2, NTMT2, COG3,
ANAPC7, ST6GALNAC2, GSPT2, NACC2, TLR2, RIPK1, LARGE2, CDK4, NCOA1, LRP2, TIMM8A, MRPS35, USP29, ZDHHC1, PRDX3, RPL26L1, MATK, PTPRJ, KMT2C, SOCS1, PIGF, XIAP, ABCA1, CD4, TMEM129,
ANAPC1, RPL27A, ASB7, RNF43, PPP2CB, ART5, MAPK8IP1, PRKCE, PSMD11, CFAP20, TXNDC2, PIM1, FBXO22, ILK, PHPT1, TNK1, SMAD5, MUSK, FGR, RNF13, USP30, MRPL33, EPHA1, CAND1, TRIM23,
PABPC4, HDAC7, CPEB3, CUL2, PAPPA, PDGFRA, DMPK, BCOR, MRPL9, PADI6, MAN1C1, RNF149, MRPL49, DDX11, CPA2, ILF3, USP17L17, ARRB2, HACE1, HSPA5, EYA4, ITGB3, FBXO25, TTLL1, ANAPC11,
MAP3K21, MAP3K4, CCNB1, SUMF1, PPIH, COPS2, MSRB1, SPTBN1, MMP2, OBSCN, TRAP1, USP17L2, ZNRF3, CCT2, CTCFL, YEATS4, TTLL11, NANP, KCNE1, MRPL13, RPN1, ASPHD1, PSMD9, DOLK, PRKX,
CDK5R1, CDK2, ARSD, CCL11, NAT8, BCL11A, ERG, FGFR3, IGF1, RING1, F7, ALPK3, PTPRT, AXL, SRP14, ADAMTS7, EPHA6, UBE4A, SALL1, SSH3, TRIM8, MAN2B1, PRKD1, PCSK2, ASB6,
SPON1, ATG4D, MAPK13, SETD3, RNF5, RPS20, PSMB3, RPL36, COPS5, AKT2, PLOD1, BAG4, MOCS3, SKP2, ARRB1, RCOR1, SIRT1, PPM1B, CXXC1, TGFB2, MRPL32, BRD8, PARP2, EPHB1, EIF3E,
USP7, IFNL4, KGD4, NEK7, DCN, PSMD1, MBTPS2, ETF1, ATR, BRAF, ADCK5, DNAJB9, MAP3K3, UGGT2, HECTD2, ULK3, SRMS, SH3RF1, CDK5RAP3, CRBN, CPA4, TRIP12, CARM1, VAMP2, CBX4,
DOT1L, PPEF2, RANBP2, NPR1, UBE2U, ACVR2A, ASXL1, OPN4, RPL38, MAN1A2, EIF4B, AHSP, MARCHF6, EIF2B5, EGLN2, PRKCD, BNIP3L, GALNT17, GRM5, RPS6KA2, SEC24D, MT3, AIP, P4HA2, CDKL3,
ENY2, MUC5B, EZH2, ETFBKMT, INS, IL21, RNF180, HCK, ZDHHC12, PNCK, CDK14, SHARPIN, KANSL3, ISG15, MME, VRK3, VRK2, AGBL1, PDF, CEP43, EPHA5, TTLL9, TRIM4, RIOK3, EXOC8,
RIOK1, OGFOD1, SLC17A5, LIPE, ANXA1, NEU3, TOR1A, GALNT1, LCMT1, FUT6, SOCS5, PIGB, PTPRE, DUSP15, NEK8, PRKCB, RAB40C, AURKB, GPS1, TRABD2B, MTX1, LEO1, NNAT, RNF103, GMPPB,
FBXW11, SNRK, UBA1, MRPS25, ATP7A, GDF7, B4GALT1, PPP1R12A, ST6GALNAC3, SPI1, PIGM, CDC27, EIF3K, DARS1, CDK13, GUCY2D, B3GNT7, FASTKD5, SACS, UBE2D3, FUT1, NAA16, TIMM13, MAST3, PAK4,
NEDD4L, CTTNBP2NL, PTPN1, TRIM32, DUSP3, DCAF10, MRPL12, MRPL57, RPS19, NTRK3, RNF181, ART1, MAPKAPK3, STK38, IGF2BP3, MTX2, ROR2, TGM6, RBX1, RPL31, SUV39H1, ADPRHL1, PSMA7, FBXO7, SETD2,
APOA2, MAPK14, CRY2, MRPL38, KDM7A, HSPA2, PGM3, TIMM21, HSF1, DUSP2, ZDHHC3, PRKACG, PSMF1, STK38L, ALG5, TAOK1, UFC1, GALNT5, DUSP10, STK11, UBA6, PPP2CA, CDK15, ATG3, USP17L10,
STYX, MAMDC2, FKBP14, AAK1, HYOU1, USP45, USP21, SMURF1, PPIC, ALOX12B, TRIM17, CAB39, CHM, MAP3K15, MPPE1, KDM8, FKBPL, OTULIN, MRPS5, FLT4, DPY19L3, MUC6, USP16, PPP4R3A, ASPH,
RPL30, GALNT2, MRPS2, NUPR1, CCL8, CCND1, WIPI1, CD74, PFDN6, NTMT1, MSL3, SIK2, MRPL43, POLE3, ADPRH, DNAJC19, RBM3, ASB10, TEX14, CUL4B, MRPL50, HSPA6, PHB1, OGA, KAT2B,
GRK3, FASTK, DNAJC2, EXOC2, TRPC4AP, CSNK2B, RYK, TET3, MRPL51, SMYD3, USP12, NMT1, RPS25, CBLC, RPS23, AGA, EPHA7, KLHL42, NPR2, PIGW, FBXO31, WWP1, EIF4EBP2, ROS1, TRIB1,
ALPK1, GCNT1, CDC14A, SERP1, UBE2E3, FNTA, BMPR1B, PLK4, PML, MTOR, PDIA4, RPL7, RAB6A, USP17L21, PRKCSH, SAMM50, CCNF, RPL39, COG2, ATG4C, MGAT5, MGAT1, USP43, YOD1, B3GALT1,
EGFLAM, RNGTT, BCHE, PDXP, TESK1, PTPRC, CCNT1, USP40, DCAF11, MAP3K5, ARSJ, PARP16, NPRL2, TRIM62, KDM4D, CDC42BPA, B3GNT9, PSMD6, TGFBR3, UBC, EIF4H, CRTAP, HECTD1, SIRT5, STK26,
PTPRU, CLK1, ABCA7, PROS1, RPAP2, MRPS18C, ERCC8, MAGT1, MRPS24, RPL9, STK40, MAP3K7, SEC31A, UBE2F, SLC30A6, RPS13, DPY19L1, SENP2, GCN1, CCT6B, RPS6KA1, BMPR2, CDK20, ARSL, NAA30,
EIF2B3, PSMA6, MUC20, PPIL3, ATG4A, MRPL16, CBLL1, LOXL1, NFE2L2, WNT5A, AKTIP, DNAJB11, SETD1B, MAPK1, CRIPTO, OPN1SW, PPP4R3B, DDB2, EEF1G, MAP3K2, ADM2, MMP15, DDIT3, OTUD1, PTPN21,
GALNT7, PSME1, TTC1, FBXW7, SPOCK3, KLHL3, EIF3A, ART3, DUSP9, TLK1, DCLK2, MTMR1, PRDM9, CAND2, ART4, SUPT7L, DNAJB2, NPL, MAPKAPK5, IRF4, PELI1, PGGT1B, CAMKMT, MTMR4, PEX19,
TRIM5, GCG, FURIN, GRK6, THBS1, BAZ1B, KDM2A, GXYLT2, MRPS16, PTPN5, PER2, MTMR3, NANS, COL3A1, RPL26, BTBD1, DCX, HDAC1, CBL, ERBB4, ZNRF2, UBA52, NEK3, MED8, PFDN1,
MST1R, ALG14, SRPRB, EHMT2, METAP1D, EIF2AK1, TUBA1C, AANAT, MRPL42, HDAC6, OGT, ASH2L, IL12RB1, PCGF2, TRAF2, DNAAF10, DDR1, RPL4, UBR2, PIGS, BBS12, PSMD8, IRAK3, SMYD2, MUC17,
ATG5, STT3B, RPL27, MRPS7, DLL4, VEGFB, DNAJB5, PTK6, PRKDC, UBE2NL, PTPRO, GAD1, HLCS, TBL1Y, HDAC9, UVSSA, TET2, DUSP4, KLHL36, SIRT6, HDAC8, B3GAT2, IRAK2, SNRPD3, UBE2D2,
SLC30A8, PTPN6, PROC, NTAQ1, B3GNT2, CAMK2D, TBL1XR1, TMEM165, PSMB1, RPL13A, POGLUT1, BIRC5, RPL11, CDK11B, KDM1B, OOEP, PTK2, PEAK1, RPS6KB2, PRKCH, ENPEP, IARS2, CHURC1-FNTB, UIMC1, FANCL,
GALNT18, USP13, UBE2Z, UBE2H, SEPHS1, PCMTD1, EIF3G, ABL2, GNE, PSENEN, ACE, PAK2, REN, MAPK12, RPL10L, ZDHHC5, MYO3A, MUC21, WDSUB1, EEF1D, L2HGDH, MAP2K7, B3GNT8, SRPRA, ARSF,
SEC61G, WWTR1, RPS15, FAM76B, CTBP1, MRPS27, EIF2B1, MESD, CSF1R, SUMO4, YES1, ATP6AP2, DNAJB13, JAG1, ITK, MIB2, TLR3, MAP3K11, MGAT4B, ST8SIA4, RNF128, JADE2, COG7, DTL, CCNB1IP1,
PRDM2, BNIP3, SRD5A3, TRIML2, TLR9, PLK5, UFL1, MARCHF9, PAK6, UBE2A, PCNP, TUSC3, EPHA2, RNF19B, F10, SPRR3, FES, GLYCTK, CAMK2G, PADI2, POFUT1, ZDHHC18, ADAM17, BMP2, IGFBP1,
UBE2W, TTLL2, PIGQ, GAN, PMM1, HDAC5, SIRT4, DAPK3, COPS4, NOTCH3, EIF3D, PTPRR, DNAJC7, ULK1, UBR7, DCTN1, STK35, LRRC41, RARA, TRIM9, EPHB2, IKBKE, FARSB, BRSK2, ARAF,
NCSTN, BUB1B, PTPN3, CHST4, PTCD3, EIF4A2, B4GALNT2, PXN, TOMM7, KLHL20, BRD1, CTH, DYRK2, DTX2, VKORC1, MAPK10, RNF168, LMNA, ERN1, UBE2V2, ZDHHC7, TPGS1, TRIM63, RNF212, CDYL,
FBXO3, HDAC11, LEF1, PAPPA2, RPRD1A, DNAJC4, PTPN12, TRIB2, COQ8B, RABGGTB, CBFB, MYDGF, VCP, MBTPS1, HIPK2, JADE3, MAP4K2, RYBP, GDF2, MAP4K1, DCLK3, RPS4X, B3GNT4, FKBP7, CDK8,
MAP3K20, PKMYT1, ATXN3, ABI3, MTMR2, PADI3, CDKL1, RPL13, TAF6L, PMPCB, VCPKMT, PIN4, ASB8, HEMK1, ZDHHC16, ST3GAL5, F2, PIAS4, ABL1, WNK3, KLHL9, OPN3, DTX1, DDOST, RPL34,
AMHR2, CHCHD1, FKRP, GPHN, NDUFAB1, MRPS14, DPM1, MMP1, CDK12, BIRC3, SEC24A, LMTK1, TCP1, FNIP2, RPL37A, MRPL11, FGFR1, C1GALT1, CDC25B, RPL10A, UBE2J1, ALG1, MAN2A1, AGO2, QSOX1,
RAB12, PTPN23, UCHL1, GFPT2, FSHB, FKBP11, RPL6, MDH2, MRRF, PELI3, RNF14, EGR2, TRIM27, SSH1, SAE1, INSR, RNF114, CDK11A, TXN, WWP2, TADA3, SENP1, CDK3, FGFR4, UBAC1,
MRPS12, DNAJA4, USP48, GHRL, RUSC1, TSSK6, NSD2, TIMM23, DUSP13B, PCMTD2, B3GAT3, PRKACA, UBL5, TTBK1, SIRT7, HSPE1-MOB4, MUCL1, USP11, METTL17, TAF5, RPS7, PIK3R4, BRCC3, CDK19, CCL2,
PTPRB, MAP4K3, PSMC2, FASTKD1, PRKAR1B, DNAJC22, FASTKD2, PICK1, FYB1, PTPRN2, NSD3, EPB42, TIMM44, RPS2, IGF2, NCOA2, A4GALT, MARCHF11, NAT16, TADA2A, PPIF, PTPN7, MANBA, PHF8, MEN1,
WEE2, USP44, TUBA1B, PRMT1, MYSM1, RPL41, SRP9, PIGH, RNF40, RP2, FEM1B, MRPL37, DPY19L4, CDC26, PRMT9, HS3ST5, KDM1A, BCKDK, TMEM115, DCAF5, BRAP, MSL2, UBE3B, PKN1, TIMM50,
HDAC4, RPLP2, PPIE, ADCK2, UNC45B, EPC1, PIGC, ST6GALNAC1, CCL3, EIF5A2, CDC14B, ICMT, ARSG, USP25, PABPC1, GALNTL5, TIMM10, TNFAIP1, RNF38, RNF146, NOTCH2, APBB1, ARF4, HSPA1L, FKBP10,
FKBP4, SSU72, EXOC5, DYRK4, RNF151, PRKD3, TTK, RPL36A, ASB5, RXYLT1, TUFM, DR1, SETD7, ALK, PKDCC, SRPK3, MAST4, IL17A, USP5, UBE2I, RNASEL, NAA15, PIGP, RNF208, TLR7,
MKNK1, RUNX3, RNF152, DCAF12, FBXO4, PSMC6, SEC13, SBK1, CLSPN, TGFB1, BMP2K, ERP44, GMPPA, ACVR2B, MRPS33, PCMT1, BIRC8, CALR3, EXT1, IP6K3, SFPQ, SQSTM1, RFFL, MAP2K3, HECW1,
MACROD2, LATS2, ASB9, FOXO1, PTPN4, CLN8, PTK2B, PSMB7, NOS1, TSPYL2, MTRF1L, SPSB4, KAT6A, ATG7, GCNT7, BAG2, PSMB4, MGAT4A, SRP19, PRMT7, TLR4, CCNK, EHHADH, USP34, RPS6KB1,
PIAS1, MGAT5B, CDC25A, TRPM4, GFM1, HERC3, PLPP1, AARS1, EP300, RAB40A, DUSP29, PRMT6, MARK2, PGAP3, POFUT2, TAF10, PCSK5, XBP1, MRPL10, TTLL5, CXCL8, TPP2, MAPK6, UGGT1, STK10,
BCL2, TRIO, BMP4, LHPP, METAP1, SBK3, FICD, FLT3, KCTD10, TIMM22, PPME1, DTX4, BAG5, ST8SIA6, HDAC10, EPHA4, CAMKK1, TTC3, TULP4, PRPF19, P3H3, EXOC6, PRKAB1, USP1, RNF213,
TTBK2, MBIP, NAA50, B3GALT6, NAA10, PRKCQ, IGFBP6, MRPS6, HSCB, TTLL6, WDR48, TUBA1A, NUAK1, PPID, MNAT1, MRPL58, RET, TRMT112, USP14, PTPN9, ASB14, NMT2, RNF133, STK16, PPP4R1,
BTRC, METTL21A, CNOT4, PDK4, GANAB, RRBP1, GGCX, CRY1, CISH, B3GNT3, TAF1L, MLEC, NEK5, TAF1, FKBP8, STK17A, CDK7, PSMB9, RORC, LIPT2, MGRN1, KDM5B, ELP3, RTF1, MBOAT4,
CDC42BPB, UBA5, FBXL15, MED24, DCAF16, EIF2B4, CLOCK, FBXW5, DUSP28, SUMF2, IVL, SPCS3, MAST1, CHFR, FKTN, PSKH1, MRPL2, MKRN3, CDC73, PRMT8, STYK1, RPL18, PTPN22, LYPLAL1, OTUD3,
SCYL1, ATXN7, COPS8, B4GALT2, KAT8, PAK1, B4GALT6, VHL, ESCO2, ST6GALNAC5, NSD1, CDKL2, ARSB, CLIP3, PGAP1, GFM2, ATE1, MAPK3, PRKAG1, PDIA5, NEK10, LCK, MOB1B, PKN3, RUVBL2,
MAP2K4, NSMCE2, DNAJC24, TRIM56, OTUD7B, PTPRD, FASTKD4, EIF2S2, ERP27, SMAD1, SSR2, ANAPC2, RPL19, MRPS28, ATXN7L3, PSMD5, CTU1, KLHL13, LMF1, ACVR1, WNT11, SCYL2, ST6GALNAC6, TMX1, SIRT2,
CUL4A, PDP1, PDP2, ERC1, GAL3ST1, TOMM6, FEM1C, CUL9, RNF185, BLK, TRIM13, DPH6, NEK2, MAML1, FKBP6, PRDM5, ACE2, MYLK2, PIGY, UBE2QL1, COP1, D2HGDH, CTDSP2, MCRS1, STAT4,
UBA7, PSMD2, PRKG2, VRK1, GALNT11, SPOCK2, RPS8, MUC13, ZFP91, UBE2O, DMAP1, MYLK4, AKAP13, RPL29, DAD1, DUSP6, PSMA2, OTUD7A, ADCK1, USP36, UBB, SPOP, VCPIP1, TTLL4, LMTK2,
PARP3, GRK1, RPL3, EIF3J, SHC1, BUB1, CDC20, RNF187, RNF115, FN1, MAP3K19, WAC, SEC11A, MSL1, CHCHD4, FBXO33, G2E3, CERT1, PRKD2, PIGX, DNLZ, MAPK4, ALG12, KSR2, DBI,
MOS, TXK, ALG10, MAP3K12, UBE2C, RMND1, TOR2A, PTPMT1, USP28, HDAC3, PPM1J, RGR, UBE4B, SENP6, STX1A, FBXO45, NKTR, SAR1B, DUSP12, UBR4, MAN1B1, NEDD4, TSG101, LARGE1, PPIAL4A,
CASK, STYXL1, TRAF5, PSMB2, MRPL39, KMT2B, GAPDH, HERC6, ARID4A, B3GAT1, NEU4, UAP1, GSK3A, EIF2AK3, PPP1CA, EED, AVP, RAF1, KBTBD13, NLK, RNF130, CSNK1G2, LNPEP, CDC16, NEU2,
FBXO9, PRMT2, CRTC2, DCAF4, PSMD13, CLK2, USP9X, TSSK2, RABGGTA, ATF6, ARSA, CDC25C, RAD18, GPAA1, MKRN2, NEK11, NPEPPS, RPS11, DNAJB4, SPATA18, FBXL6, P4HA1, PROZ, TOMM40, MRPL14,
DAPK2, TUBB3, MRPL23, ADH5, C1GALT1C1, P4HA3, UBE2K, CGA, SMAD7, KAT14, ALG2, MTIF2, MRPL28, MIB1, RPL28, TSSK1B, EGLN3, UBR5, B4GALT5, ASB11, TRIM11, ING5, PTPRG, SEC24B, ALG9,
MSRA, MEX3B, TRIM71, TYK2, NEK1, E4F1, MERTK, EIF3H, ING4, WFS1, RPL39L, MRPS17, CAMK2B, BMP10, ZSWIM2, PRAG1, ASB15, RPL37, HHAT, DYRK3, OTUD6A, SUMO1, TIMM17B, MARCHF2, GALNT16,
DPAGT1, NUS1, GAS6, NRK, MGAT3, ARIH2, ASB12, ANAPC4, ELOB, MAPKAPK2, MMP13, FKBP2, PRKG1, KLHDC3, STK32B, GRK7, GUCY2F, MAP2K5, PPIL1, PPP2R3A, BAG6, POMK, STK32A, TUBA4A, CDKL4,
PLOD2, MAN2A2, UBE2J2, MUC2, NAA11, MDP1, PCSK9, MET, PIK3CG, IGFALS, NOTCH4, TOMM20, LTK, USP17L13, MRPS26, HBS1L, TRIM21, NOA1, DUSP19, CDK18, RIMKLA, DPH2, PCGF1, MRPL27, RNF135,
GRK4, FXN, SMARCAD1, RNF19A, AURKAIP1, UBE3A, SRPK1, PLG, MACROD1, GLRX, RPSA, IGFBP2, LRSAM1, MAP3K9, EPHB6, RPL23, ST8SIA2, CEP41, PRMT3, B2M, USP38, CHEK1, RBCK1, MRPL18, USP17L20,
CAMK4, ATM, RPL7A, TRAF4, ACTB, PIGZ, DDRGK1, SIN3A, MUL1, PSMA3, MARCHF5, KLHL8, EXTL3, CCT8L2, CYLD, GIP, USPL1, TBCA, MPI, RAB7A, EPHA10, MAPK11, ERN2, CDKN1A, PSMB11,
B3GALT5, TMX4, HEXB, USP47, GBGT1, EIF4EBP1, ENC1, FBXL3, TNFAIP3, DPM2, HSF4, CSNK1A1, BFAR, CBLB, SPHK1, MRPL1, CAD, USP4, TRPM7, ADAMTSL1, RPS3A, STK31, SRP72, BLOC1S1, PTPRN,
AURKA, SPRR4, MORF4L1, TSHB, B4GALT7, FBXL7, HSP90B1, JAK1, MVD, TUBB1, PKN2, ST3GAL2, LRRK1, MYLIP, PXK, EIF3I, RPS15A, PMPCA, IKBKB, AMFR, KDM3A, GRK2, MINK1, USP22, OTUB1,
TGFBR1, CSNK2A1, ARSI, TGM5, ST6GAL2, GOLGA7, LRRK2, CMA1, SRP54, MTFMT, CTDP1, PDGFRB, PSMD12, FGFR2, TOMM22, CCT4, MRPL24, FAM20C, BAP1, RPL36AL, USP33, MRPL48, USP17L5, KALRN, PTPN11,
CDKN3, ST8SIA1, VBP1, USP9Y, POFUT4, CLK3, UNKL, ANAPC10, SETMAR, PTPRA, FBXL14, PDK3, AKT1, KDR, LYN, TUBB2B, BRMS1, PHF20, LMAN1, VAPA, PSEN2, TRAIP, SSR3, TATDN2, PDILT,
RSRC1, SBK2, DPM3, EGFR, TRIM40, ERBB3, FER, GFER, GMFB, PASK, RIOK2, KAT7, RPS12, RPL18A, CHD5, ZNRF1, MRPS18B, EGLN1, TMX3, CAMKV, PRDM8, PIKFYVE, ASH1L, ALG10B, TGM2,
KDM2B, PPP2R5B, CDK5, CAMK1G, KLHL21, RNF175, RPL5, PTP4A1, STS, ST3GAL4, RPLP1, GLB1, KAT2A, UBOX5, NLRC4, TRIM36, CDC42BPG, PTAR1, WEE1, ESCO1, UBL4A, SRPK2, DUSP1, BABAM1, HIPK1,
MAPK7, HIPK3, TRIM28, UTY, TBCB, RPL8, ADAM10, UBR3, MARK1, MTMR7, ZDHHC6, MAPK8, EIF2AK2, FUT4, USP26, NCOA3, USP6, AGBL4, YEATS2, RBBP6, RPL35, PDIA2, PHKA1, POC1B-GALNT4, EPHB4,
ILKAP, PREB, METAP2, TBK1, PTEN, QPCTL, CREB1, PAX6, TRAK1, TSPAN17, PLK3, MTA2, MORC3, ZDHHC2, UBE2G2, B3GNT5, DNAJC21, PRKAA1, TLK2, GALNT10, MBD3, RHO, USP10, MAP4K5, LRR1,
PRP4K, A4GNT, SENP5, ASB1, COPS7A, NUAK2, DUSP21, MYO5A, TNKS, ERO1A, CCT8, LYPLA1, SPRR1B, KANSL2, UEVLD, CTSA, SUPT3H, DAPK1, LIAT1, CANX, NFYC, PPP1CC, AIPL1, STK33, PLAT,
PRKAG2, PPM1G, HUWE1, FBXL5, SLC35A1, CDC23, DUSP23, MANEA, F2R, ACP1, UST, OSM, NEXN, PRKCI, SUV39H2, MYO3B, LIAS, KANSL1, MRPL55, PHLPP2, CSNK1D, GALNT15, MRPL44, TTLL3, ARSH,
GCNT4, TIPARP, ATXN3L, CBX8, DCAF13, TOR1B, MARCHF10, MOGS, ALG6, UBE2E1, KIT, DAB2IP, NPTN, PCSK1, MAN1A1, SEC11C, EMC3, GTF2H1, EIF1AX, TESK2, DPH7, PYURF, CSNK1A1L, GUCY2C, ELP4,
NEK4, TUBB4A, PDCL, GIGYF2, UBE2L6, ARID4B, LOXL2, ABI2, MRPL46, CUL3, MGAT2, EFEMP1, RPS6, IGFBP3, EPHA3, HSPA8, EYA1, PPP5C, RNF182, PADI1, SSR4, HIPK4, WDR5, PTPRS, SLC35H1,
RFWD3, PLK2, MARCHF4, TPTE2, GALNT14, GATC, CLN5, RPS16, ZDHHC22, CPNE3, B4GALT4, TYRO3, GLRX2, NEURL1B, TPTE, RPS4Y2, PIM2, HARS2, CBLL2, CSNK1G3, F9, PIAS2, RPL24, FBL, NTRK2,
B3GALNT1, KDM4C, RPS28, NIM1K, RPS6KA5, SOCS2, MECP2, SLC30A7, BIRC2, RPS10, EXOC4, NEURL3, SMAD9, GALNT12, IRAK1, PIGG, CFP, PFDN2, ULK2, WHR1, CSNK1G1, RNF169, TTLL7, RNF220, AGT,
CAMK1D, CCT3, POFUT3, PHKA2, CDC34, MRPL52, FBXL2, RPS14, HDAC2, DCAF6, RNF2, TSSK3, JMJD6, FUT7, BRD4, APCS, UBA2, KDM6A, CDKL5, SDHAF2, CTU2, QRSL1, MARCHF3, HSPA4L, UBE2R2,
RNF217, NEU1, FBXW2, DCAF7, ABI1, CDC7, PPIL2, SARS1, BCR, PIGV, ATP23, PPP1CB, B3GNT1, PRKAA2, CDK6, SIRT3, STAT5A, FUT9, PIGT, ST3GAL6, PPIG, PSMC1, USP19, PDRG1, USP37,
HTRA2, TAF9, TGM7, KLHL2, TIMM9, PIM3, CCT5, HARS1, SOX11, TBL1X, PRKACB, LIF, TRIM16, ERP29, SYVN1, TRIM38, AREL1, PTP4A3, RNF125, HCST, CLK4, RNF216, MKKS, ABCF1, JAG2,
LRPAP1, NUB1, RNF141, PARP10, MAGEC2, OPN5, KLHL12, ERBB2, TGM1, ASB4, SPCS2, USP17L11, DCAF15, PHKB, DCAF1, PTPRK, CCNH, EIF5A, FKBP9, PPM1E, CDK17, ASL, COPS3, RPL32, JAK2,
OAS2, MRPS34, FKBP15, USP17L12, EEF2KMT, UBE2Q2, PTPA, RIPK3, USP42, GATB, YIF1A, DUSP14, PDPK1, HSPH1, MRPL53, PPEF1, RHBDD1, PFDN5, MRPL17, PCK1, FEM1A, HIF1AN, SMAD2, TARS1, EXOC1,
TUBB4B, ZBTB16, SPSB1, BAG1, SAP130, DNAJC6, EPHA8, ROCK1, WNK2, TRIB3, PIAS3, NFS1, RNF8, USP46, PSMA5, PLAUR, RNF34, SPRR1A, DNAJA2, ASB13, TXNL1, YARS2, EXOC3, ENTPD5, MEAF6,
TRIML1, IL15, ZDHHC9, ITPKA, RNF123, SATB1, TOR4A, NAE1, KDM4A, UHRF1, IMMP2L, RLIM, DUSP22, KCTD13, PDIA3, KLHL15, PSMB5, FUT3, BRCA1, TIMM10B, SEC24C, NEK9, RIPK2, DHPS, PRKCG,
CPE, BGN, RPS17, TRAK2, RPL3L, LTN1, RPL35A, KMT5B, DYRK1B, KDELR3, AGBL2, EHMT1, PAK5, MRPL41, DPH3, GDF6, WSB2, MRPS9, PTGES3, KMT2E, RPS6KA6, STK24, ANKK1, PAXIP1, TOR3A,
SRC, DAP3, EOGT, PINK1, TBCE, RPL12, ADD1, SSH2, SPSB2, TRIM25, MAPK15, STK4, MRPL19, DOHH, SPSB3, BRMS1L, PDZRN3, TAF5L, NEURL1, PPP2R2A, ELP1, GRPEL1, ANAPC16, B3GALNT2, MRPL30,
PDCL3, NRBP2, FBXW8, LIMK1, PRKAB2, TLN1, DNAJC10, NDNF, FKBP1A, KDM6B, EIF4E, NAGPA, UBE2N, JADE1, SDF2, CLGN, NAA20, USP17L18, GOSR2, IGF1R, AURKC, PTPN18, APP, RPL22

Set: cellular protein metabolic process
The chemical reactions and pathways involving a specific protein, rather than of proteins in general, occurring at the level of an individual cell. Includes cellular protein modification. (Gene Ontology, GO_0044267)
Link: http://amigo.geneontology.org/amigo/term/GO:0044267
